GO term: calcium-dependent activation of synaptic vesicle fusion
Species: Bos taurus
Database: Gene Ontology annotations
Description: The regulatory process by which increased cytosolic calcium levels lead to the the fusion of synaptic vesicles with the presynaptic active zone membrane by bringing primed synaptic vesicle membrane into contact with membrane presynaptic active zone membrane.
Identifier: GO:0099502
Parent terms: is a positive regulation of synaptic vesicle fusion to presynaptic active zone membrane; part of synaptic vesicle exocytosis
Aspect: biological process
Evidence codes: IBA biological aspect of ancestor

Genes annotated directly: involved in, IBA (4):
RPH3A, RPH3AL, SYT1, SYT8
